# NTF4

Organism: Homo sapiens
Source: Harmonizome dataset Pathway Commons Protein-Protein Interactions
Set type: interacting protein
Association: protein-protein associations from low-throughput or high-throughput protein-protein interaction data
Measurement: association by data aggregation

neurotrophin 4. This gene is a member of a family of neurotrophic factors, neurotrophins, that control survival and differentiation of mammalian neurons. The expression of this gene is ubiquitous and less influenced by environmental signals. While knock-outs of other neurotrophins including nerve growth factor, brain-derived neurotrophic factor, and neurotrophin 3 prove lethal during early postnatal development, NTF5-deficient mice only show minor cellular deficits and develop normally to adulthood. [provided by RefSeq, Jul 2008] (NCBI Entrez Gene Database, 4909)

Genes (19):
- BDNF (brain derived neurotrophic factor)
- CLIC1 (CLIC family member 1)
- CRK (CRK proto-oncogene, adaptor protein)
- CRKL (CRK like proto-oncogene, adaptor protein)
- EHD4 (EH domain containing 4)
- FRS2 (fibroblast growth factor receptor substrate 2)
- FRS3 (fibroblast growth factor receptor substrate 3)
- GAB1 (GRB2 associated binding protein 1)
- GRB2 (growth factor receptor bound protein 2)
- NGFR (nerve growth factor receptor)
- NTRK2 (neurotrophic receptor tyrosine kinase 2)
- PLCG1 (phospholipase C gamma 1)
- PTPN11 (protein tyrosine phosphatase non-receptor type 11)
- RASA1 (RAS p21 protein activator 1)
- RIT1 (Ras like without CAAX 1)
- RIT2 (Ras like without CAAX 2)
- SHC1 (SHC adaptor protein 1)
- SOS1 (SOS Ras/Rac guanine nucleotide exchange factor 1)
- STAT3 (signal transducer and activator of transcription 3)

Link: http://www.ncbi.nlm.nih.gov/gene/4909
